Organism: Xenopus tropicalis
Source: Alliance of Genome Resources disease annotations
Evidence codes: IEA electronic annotation

Associated genes (1):
- dzip1 (DAZ interacting zinc finger protein 1): implicated via orthology, IEA based on DZIP1 (Hsa), Dzip1 (Mmu)

Disease: spermatogenic failure 47
A spermatogenic failure characterized by asthenoteratospermia,reduced sperm concentrations, and immotile spermatozoa with short or absent flagella as well as centriolar abnormalities that has material basis in homozygous or compound heterozygous mutation in the DZIP1 gene on chromosome 13q32.1.
Identifier: DOID:0112175
Synonyms: SPGF47
Parent terms: is a autosomal recessive disease; is a spermatogenic failure
